Organism: Homo sapiens
Source: Harmonizome dataset DISEASES Text-mining Gene-Disease Association Evidence Scores
Set type: disease
Association: gene-disease associations from automated text-mining of biomedical literature
Measurement: association by text-mining

Genes (23):
MPO, PRTN3, ECI1, IGLV2-14, CST7, MLLT1, HLA-DRB4, TRIM21, MAG, CARTPT, IDH2, PMP22, CD27, IDH1, FBXL20, MS4A2, SERPINC1, CXCR3, TNFSF13B, NF2, CRP, IL5, CD79A

Set: mononeuritis multiplex
